Organism: Homo sapiens
Source: Human Phenotype Ontology gene annotations

Genes with this phenotype in their diseases (1):
- PSMD12 (proteasome 26S subunit, non-ATPase 12): Stankiewicz-Isidor syndrome (OMIM:617516, 1/1)

Further genes annotated to more specific terms (3):
- MSH3 (mutS homolog 3)
- PDE11A (phosphodiesterase 11A)
- PRKAR1A (protein kinase cAMP-dependent type I regulatory subunit alpha)

Phenotype: Ovarian teratoma
The presence of a teratoma in the ovary.
Identifier: HP:0012226
Parent terms: is a Teratoma; is a Ovarian neoplasm
Child terms with annotated genes: Ovarian dermoid cyst (3)
